Organism: Homo sapiens
Source: TFLink, small-scale evidence

Targets (1):
- CCNA2 (cyclin A2): chromatin immunoprecipitation assay, electrophoretic mobility shift assay, inferred by curator [HTRI, TRRUST]; PMID 14645522, 22900683, 29087512, 15805267

Transcription factor: E4F1 (E4F transcription factor 1)
